microRNA set: cerebral cortex GABAergic interneuron differentiation (GO:0021892)
Species: Homo sapiens
Database: miEAA, GO Annotations indirect mature

microRNAs (18):
hsa-miR-4753-3p, hsa-miR-942-5p, hsa-miR-6809-3p, hsa-miR-4768-5p, hsa-miR-6873-3p, hsa-miR-513c-3p, hsa-miR-6833-3p, hsa-miR-4778-3p, hsa-let-7i-5p, hsa-miR-4659b-3p, hsa-miR-4659a-3p, hsa-miR-6875-3p, hsa-miR-513a-3p, hsa-miR-7110-3p, hsa-miR-3606-3p, hsa-miR-130b-5p, hsa-miR-627-3p, hsa-miR-6817-3p
